microRNA set: SMIM3
Species: Homo sapiens
Database: miEAA, NPInter mature

microRNAs (4):
hsa-miR-4458, hsa-miR-4500, hsa-miR-490-3p, hsa-miR-98-5p
